Organism: Homo sapiens
Source: Harmonizome dataset TISSUES Curated Tissue Protein Expression Evidence Scores
Set type: tissue
Association: protein-tissue associations by integrating evidence from manual literature curation
Measurement: association by literature curation

Genes (32):
- ALPG (alkaline phosphatase, germ cell)
- BYSL (bystin like)
- CLPTM1 (CLPTM1 regulator of GABA type A receptor forward trafficking)
- CNOT1 (CCR4-NOT transcription complex subunit 1)
- CTU2 (cytosolic thiouridylase subunit 2)
- CYP11A1 (cytochrome P450 family 11 subfamily A member 1)
- DEAF1 (DEAF1 transcription factor)
- FAM110A (family with sequence similarity 110 member A)
- FBH1 (F-box DNA helicase 1)
- FBXO31 (F-box protein 31)
- FERMT2 (FERM domain containing kindlin 2)
- FOCAD (focadhesin)
- HAUS1 (HAUS augmin like complex subunit 1)
- HAUS4 (HAUS augmin like complex subunit 4)
- HIF1A (hypoxia inducible factor 1 subunit alpha)
- HTATSF1 (HIV-1 Tat specific factor 1)
- MAU2 (MAU2 sister chromatid cohesion factor)
- MCM8 (minichromosome maintenance 8 homologous recombination repair factor)
- MICALL1 (MICAL like 1)
- PDGFB (platelet derived growth factor subunit B)
- RADX (RPA1 related single stranded DNA binding protein, X-linked)
- RTCB (RNA 2',3'-cyclic phosphate and 5'-OH ligase)
- SFT2D1 (SFT2 domain containing 1)
- SHC1 (SHC adaptor protein 1)
- SIGMAR1 (sigma receptor chaperone 1)
- SLC1A5 (solute carrier family 1 member 5)
- SLC23A2 (solute carrier family 23 member 2)
- SLC35A5 (solute carrier family 35 member A5)
- SLC35E2A (solute carrier family 35 member E2A (pseudogene))
- SLC35E2B (solute carrier family 35 member E2B)
- XPO6 (exportin 6)
- ZDHHC24 (zDHHC palmitoyltransferase 24)

Set: choriocarcinoma cell
A cell of an epithelial malignancy of trophoblastic cells, formed by the abnormal proliferation of cuboidal and syncytial cells of the placental epithelium, without the production of chorionic villi. Almost all cases arise in the uterus, developing from hydatidiform mole, following abortion, or during normal pregnancy. The remainder occur in ectopic pregnancies and genital (ovarian and testicular) and extragenital teratomas. (BRENDA Tissue and Enzyme Source Ontology, BTO_0001576)
